Gene list: PMC8544821-DataSheet 11.xlsx-Mp Down-regulated 295-Geneid
Species: Homo sapiens
Database: Enrichr library Rummagene signatures
Study: PMC8544821
Set type: gene sets mined from supplementary tables of open-access papers
Resource: https://rummagene.com/

Labelled down (296):
PSG4, MS4A12, M1AP, GCNT7, INMT, ACTA2, RAB40A, RIMBP3B, CHD5, PACSIN1, LACTBL1, VTN, GUCY1B1, CRLF2, SLC36A3, EPHA8, HAVCR2, LRRC4, MMP28, MAGEA6, LMOD1, C1QTNF9B, TMEM71, FAM53A, SACK1E,
MAGEA9B, FBLL1, TNN, DGCR6L, CNN1, ENPP2, NDST4, UGT1A7, ST6GALNAC5, HNF4A, CLIC6, MORC1, ADRA2B, LMOD3, MYLK, CCDC188, CAMKV, TUBA3D, ECM2, APOBEC3F, MND1, SLC35F1, RASD2, POPDC2, KIF12,
MAGEA11, ROPN1L, GRAP, SRL, PSG9, IL2RB, CCDC181, H2AC4, GABRD, LRRC36, PSTPIP1, CLSTN2, CHGB, APOBEC3B, TXK, CEACAM1, GKN2, RFX4, NPBWR1, ACE, LGALS9C, CCDC81, KCNIP1, PSG1, CHGA,
SHE, TAS1R1, PRSS35, PCDHAC1, ADTRP, PRR33, EMID1, SH2D1B, OSR1, ERICH2, TIPE2, SLAMF8, MRPL53, RAB40AL, MAGEA8, MMP13, EPO, HOGA1, PSG3, PCDHGB5, NUTM2D, PRKAG2, TMEM191B, OR6F1, OR7C2,
OR7C1, CD200, TMEM191C, KCNQ5, CEACAM6, CFTR, CYP3A5, GAB3, PTHLH, MGAT3, OR1F1, NOX4, PCDHA4, RPRML, VWA3A, ZDHHC11B, TAFA1, RNASE10, C1QTNF9, MSANTD1, FAM86B1, HAL, DEF6, RIMBP3, FMC1-LUC7L2,
NPPB, UGT1A8, MUSTN1, DLGAP2, MAGEA4, DRC1, NR2E3, POU2AF2, PLEK, SHISAL2B, CFAP95, EEF2KMT, BTLA, ZAR1L, CCDC85A, MAGEA9, SYT2, SERTM2, CEACAM7, FMC1, TMEM151A, HHIP, GARIN1B, LYPD1, NTS,
IGFL3, CPA5, MLANA, MAGEA3, CRACDL, ACTG2, TUBA3C, TUBA8, UGT1A9, PGM5, EOMES, IL13RA2, NUTM2F, MAGEC2, SLC5A4, CEACAM5, IL11, APOBEC3G, KHDC1, MS4A14, ZDHHC11, MDFI, SLC44A3, GKN1, CEND1,
GPAT2, TRIM72, LGALS9, CD33, RAB40B, AXDND1, DGCR6, RSPH6A, CA10, TRPV3, CYP26A1, DQX1, RAB37, NUTM2G, CLDN18, PCDHGA8, TSPAN15, PHOX2A, ANKRD2, F3, COL17A1, KCNA4, SULT1E1, KLB, BMP10,
THSD1, UGT1A10, PSG8, TRIM55, PSG6, IGFL4, RASGEF1A, RAG1, TSSK2, NELL1, GRAPL, HIF3A, CHMP3, PTPRR, GPR179, RPE65, TLR7, SIGLEC6, PCED1B, TMED6, PADI1, FGF21, IGFL2, MUC4, ZNF606,
NEK5, HGF, KHDC1L, APOBEC3D, NUTM2E, RNF103-CHMP3, ZIK1, LY96, PTPRD, OR51M1, IL12RB2, AMIGO2, BCAS1, TMEM176A, DNTT, GZMM, OLAH, CPN2, CPB1, MAGEA10, BEAN1, ACTBL2, SLC8A1, PTPN22, LINGO1,
PDE11A, CLDN14, PTK6, UGT1A6, GDF7, APOBEC3H, PSG7, SERPINE1, NUTM2A, GASK1B, STYXL2, ZNF880, SLC17A3, NUTM2B, SUN3, RIMBP3C, SCN5A, CLEC1A, MYO1H, PAX7, CXCL11, ADAM8, TMEM270, GDNF, CPA3,
RGS7, ERICH6, STX19, ESM1, SH3BGR, CDK5R2, KCNQ1, CPNE9, INPP5D, SHISAL2A, H2AC8, STXBP6, FAM86B2, OR1F2P, LGALS9B, CXCL14, MERTK, KRT23, TMEM132E, BST1, DYNLRB2
